Gene set: ATOX1
Organism: Homo sapiens
Source: Harmonizome dataset MSigDB Cancer Gene Co-expression Modules
Set type: co-expressed gene
Association: gene-gene associations by co-expression of genes across collections of microarray samples
Measurement: gene expression by microarray or RNA-seq
antioxidant 1 copper chaperone. This gene encodes a copper chaperone that plays a role in copper homeostasis by binding and transporting cytosolic copper to ATPase proteins in the trans-Golgi network for later incorporation to the ceruloplasmin. This protein also functions as an antioxidant against superoxide and hydrogen peroxide, and therefore, may play a significant role in cancer carcinogenesis. Because of its cytogenetic location, this gene represents a candidate gene for 5q-syndrome. [provided by RefSeq, Jul 2008] (NCBI Entrez Gene Database, 475)
Link: http://www.broadinstitute.org/gsea/msigdb/cards/MORF_ATOX1

Genes (80):
ALG8 AP2M1 AP2S1 ARF5 ATOX1 ATP5MF ATP6V1F ATP6V1H BANF1 BCAP31 BUD31 CANX CENPB CFDP1 CLN3 CNIH1 CNPY2 COA1 COPS5 COX5A CSTB DCTN2 DNPEP DPM1 DYNC1I2
EIF2B2 EIF4E2 ELOB ENSA ETFA FAM20B GGCT GMFB HARS2 HSBP1 KARS1 MORF4L2 MYL12B NEDD8 PDCD6 PGRMC1 PLOD3 POLR2H PPP1R7 PRKAR1A PRMT1 PSMA3 PSMB2 PSMB4 PSMB5
PSMB6 PSMC1 PSMC4 PSMD7 PSMD8 PTPA RAB1A RAB5A RAB9A RAC1 RAD23B RER1 SARS1 SDHC SEC61G SEM1 SEPHS2 SHMT1 SLC25A1 SNRPG SOD1 SUMO1 TBCA TMBIM6 TMED2
TMEM147 UBA1 UQCRB VTI1B YWHAB
